# CHN2

Organism: Homo sapiens
Source: miEAA, NPInter mature

microRNAs (139):
hsa-miR-4273, hsa-miR-302d-3p, hsa-miR-641, hsa-miR-595, hsa-miR-376c-3p, hsa-miR-3138, hsa-miR-759, hsa-miR-4267, hsa-miR-33b-3p, hsa-miR-1197, hsa-miR-372-3p, hsa-miR-616-3p, hsa-miR-21-3p, hsa-miR-30c-1-3p, hsa-miR-302e, hsa-miR-583, hsa-miR-371a-3p, hsa-miR-199b-3p, hsa-miR-7-1-3p, hsa-miR-520a-3p, hsa-miR-543, hsa-miR-519a-3p, hsa-miR-590-3p, hsa-miR-1208, hsa-miR-526b-3p,
hsa-miR-200a-3p, hsa-miR-4295, hsa-miR-542-3p, hsa-miR-187-3p, hsa-miR-3065-3p, hsa-miR-139-3p, hsa-miR-520b-3p, hsa-miR-491-3p, hsa-miR-514b-3p, hsa-miR-3140-3p, hsa-miR-3180-3p, hsa-miR-1293, hsa-miR-519c-3p, hsa-miR-4259, hsa-miR-513b-5p, hsa-miR-126-3p, hsa-miR-3116, hsa-miR-433-3p, hsa-miR-30e-3p, hsa-miR-1283, hsa-miR-30a-3p, hsa-miR-29c-3p, hsa-miR-545-3p, hsa-miR-148b-3p, hsa-miR-582-3p,
hsa-miR-138-2-3p, hsa-miR-520e-3p, hsa-miR-548c-3p, hsa-miR-4282, hsa-miR-155-3p, hsa-miR-198, hsa-miR-493-3p, hsa-miR-129-2-3p, hsa-miR-578, hsa-miR-3126-3p, hsa-miR-3153, hsa-miR-3120-3p, hsa-miR-495-3p, hsa-miR-199a-3p, hsa-miR-1321, hsa-miR-765, hsa-miR-877-3p, hsa-miR-4277, hsa-miR-217-5p, hsa-miR-302a-3p, hsa-miR-302c-3p, hsa-miR-125b-2-3p, hsa-miR-2052, hsa-miR-7-2-3p, hsa-miR-373-3p,
hsa-miR-597-5p, hsa-miR-636, hsa-miR-141-3p, hsa-miR-148a-3p, hsa-miR-3185, hsa-miR-137-3p, hsa-miR-675-3p, hsa-miR-1468-5p, hsa-miR-4255, hsa-miR-16-1-3p, hsa-miR-6807-3p, hsa-miR-146b-3p, hsa-miR-555, hsa-miR-1294, hsa-miR-30b-3p, hsa-miR-3122, hsa-miR-548u, hsa-miR-2355-5p, hsa-miR-488-3p, hsa-miR-624-3p, hsa-miR-1225-3p, hsa-miR-4262, hsa-miR-548p, hsa-miR-452-3p, hsa-miR-297,
hsa-miR-34a-3p, hsa-miR-520c-3p, hsa-miR-147a, hsa-miR-2117, hsa-miR-520d-3p, hsa-miR-205-3p, hsa-miR-376b-3p, hsa-miR-519e-3p, hsa-miR-3198, hsa-miR-515-3p, hsa-miR-3168, hsa-miR-1292-5p, hsa-miR-30d-3p, hsa-miR-323a-3p, hsa-miR-525-3p, hsa-miR-579-3p, hsa-miR-3130-3p, hsa-miR-603, hsa-miR-153-3p, hsa-miR-758-3p, hsa-miR-20a-3p, hsa-miR-33a-3p, hsa-miR-145-3p, hsa-miR-144-3p, hsa-miR-3184-5p,
hsa-miR-577, hsa-miR-514a-3p, hsa-miR-548k, hsa-miR-1263, hsa-miR-330-3p, hsa-miR-376a-3p, hsa-miR-302b-3p, hsa-miR-519b-3p, hsa-miR-550a-5p, hsa-miR-101-3p, hsa-miR-606, hsa-miR-3149, hsa-miR-513c-5p, hsa-miR-4314
